Disease: Usher syndrome type 2D
Species: Drosophila melanogaster
Database: Alliance of Genome Resources disease annotations
Description: An Usher syndrome type 2 that has material basis in by homozygous or compound heterozygous mutation in the WHRN gene on chromosome 9q32.
Identifier: DOID:0110840
Synonyms: USH2D; Usher syndrome, type IID; WHRN-RELATED DISORDERS
Parent terms: is a Usher syndrome type 2
Evidence codes: IEA electronic annotation

Associated genes (1):
- dysc (dyschronic): implicated via orthology, IEA based on WHRN (Hsa), Whrn (Mmu)
